Organism: Rattus norvegicus
Source: Rat Genome Database Pathway Ontology annotations
Evidence codes: IDA direct assay; IEA electronic annotation; IMP mutant phenotype; ISO sequence orthology; TAS traceable author statement

Genes annotated directly (25):
- Gli3 (GLI family zinc finger 3): TAS PMID:15328011; IEA from KEGG; ISO from PID; 2 more
- Shh: IEA from KEGG; ISO from PID; ISO PMID:12417650; 2 more
- Gli2 (GLI family zinc finger 2): IEA from KEGG; ISO from PID; ISO PMID:20635334; 1 more
- Cdon (cell adhesion associated, oncogene regulated): ISO from PID; ISO PMID:20844013
- Hhip (Hedgehog-interacting protein): IEA from KEGG; ISO from PID; ISO PMID:20844013
- Gpc2 (glypican 2): IMP PMID:20231458
- Ihh: IEA from KEGG; ISO from PID; ISO PMID:12082161; 2 more
- Smo (smoothened, frizzled class receptor): IEA from KEGG; ISO from PID; ISO PMID:20635334; 2 more
- Gpc4 (glypican 4): ISO PMID:20231458
- Disp1 (dispatched RND transporter family member 1): ISO PMID:20635334
- Lrp2 (LDL receptor related protein 2): IEA from KEGG; ISO from PID; ISO PMID:20635334
- Ptch2 (patched 2): ISO from PID; ISO PMID:20635334
- Sufu: IEA from KEGG; ISO from PID; ISO PMID:20716670
- Boc (BOC cell adhesion associated, oncogene regulated): ISO PMID:20844013
- Ptch1 (patched 1): IEA from KEGG; ISO from PID; ISO PMID:20635334; 1 more
- Gpc6 (glypican 6): ISO PMID:20231458
- Gas1 (growth arrest-specific 1): ISO from PID; ISO PMID:20844013
- Btrc (beta-transducin repeat containing E3 ubiquitin protein ligase): IEA from KEGG; ISO PMID:20635334
- Gsk3b (glycogen synthase kinase 3 beta): IEA from KEGG; ISO from PID; ISO PMID:20635334
- Gpc5 (glypican 5): ISO PMID:20231458
- Gpc3 (glypican 3): ISO PMID:20231458
- Dhh: IMP PMID:11118005; IEA from KEGG; ISO from PID; 2 more
- Gpc1 (glypican 1): ISO PMID:20231458
- Hspg2 (heparan sulfate proteoglycan 2): IDA PMID:21720682
- Gli1 (GLI family zinc finger 1): IEA from KEGG; ISO from PID; ISO PMID:20635334; 1 more

Genes annotated directly: IEA from KEGG (28):
- Bmp2 (bone morphogenetic protein 2)
- Bmp4 (bone morphogenetic protein 4)
- Bmp5 (bone morphogenetic protein 5)
- Bmp6 (bone morphogenetic protein 6)
- Bmp7 (bone morphogenetic protein 7)
- Bmp8a (bone morphogenetic protein 8a)
- Prkacb (protein kinase cAMP-activated catalytic subunit beta)
- Prkx (protein kinase cAMP-dependent X-linked catalytic subunit)
- Wnt1 (Wnt family member 1)
- Wnt10a (Wnt family member 10A)
- Wnt10b (Wnt family member 10B)
- Wnt11 (Wnt family member 11)
- Wnt16 (Wnt family member 16)
- Wnt2 (Wnt family member 2)
- Wnt2b (Wnt family member 2B)
- Wnt3 (Wnt family member 3)
- Wnt3a (Wnt family member 3A)
- Wnt4 (Wnt family member 4)
- Wnt5a (Wnt family member 5A)
- Wnt5b (Wnt family member 5B)
- Wnt6 (Wnt family member 6)
- Wnt7a (Wnt family member 7A)
- Wnt7b (Wnt family member 7B)
- Wnt8a (Wnt family member 8A)
- Wnt8b (Wnt family member 8B)
- Wnt9a (Wnt family member 9A)
- Wnt9b (Wnt family member 9B)
- Zic2 (Zic family zinc finger 2)

Genes annotated directly: IEA from KEGG; ISO from PID (10):
- Csnk1g3 (casein kinase 1, gamma 3)
- Csnk1g2 (casein kinase 1, gamma 2)
- Csnk1g1 (casein kinase 1, gamma 1)
- Stk36 (serine/threonine kinase 36)
- Csnk1d (casein kinase 1, delta)
- Fbxw11 (F-box and WD repeat domain containing 11)
- Prkaca (protein kinase cAMP-activated catalytic subunit alpha)
- Rab23 (RAB23, member RAS oncogene family)
- Csnk1e (casein kinase 1, epsilon)
- Csnk1a1 (casein kinase 1, alpha 1)

Genes annotated directly: ISO from PID (38):
- Gnao1 (G protein subunit alpha o1)
- Prkcd (protein kinase C, delta)
- Crebbp (CREB binding lysine acetyltransferase)
- Gnaz (G protein subunit alpha z)
- Ift88 (intraflagellar transport 88)
- Pthlh (parathyroid hormone-like hormone)
- Hdac1 (histone deacetylase 1)
- Gnai2 (G protein subunit alpha i2)
- Gng2 (G protein subunit gamma 2)
- Akt1 (AKT serine/threonine kinase 1)
- Pik3r1 (phosphoinositide-3-kinase regulatory subunit 1)
- Sin3b (SIN3 transcription regulator family member B)
- Spop (speckle type BTB/POZ protein)
- Map2k1 (mitogen activated protein kinase kinase 1)
- Hdac2 (histone deacetylase 2)
- Rbbp7 (RB binding protein 7, chromatin remodeling factor)
- Tgfb2 (transforming growth factor, beta 2)
- Kif3a (kinesin family member 3a)
- Lrpap1 (LDL receptor related protein associated protein 1)
- Pik3ca (phosphatidylinositol-4,5-bisphosphate 3-kinase, catalytic subunit alpha)
- Pias1 (protein inhibitor of activated STAT, 1)
- Sin3a (SIN3 transcription regulator family member A)
- Gnai3 (G protein subunit alpha i3)
- Stil (STIL, centriolar assembly protein)
- Sspo (SCO-spondin)
- Rbbp4 (RB binding protein 4, chromatin remodeling factor)
- Sap18 (Sin3A associated protein 18)
- Gnb1 (G protein subunit beta 1)
- Lgals3 (galectin 3)
- Hhat (hedgehog acyltransferase)
- Arrb2 (arrestin, beta 2)
- Grk2 (G protein-coupled receptor kinase 2)
- Mtss1 (MTSS I-BAR domain containing 1)
- Xpo1 (exportin 1)
- Gnai1 (G protein subunit alpha i1)
- Sap30 (Sin3A associated protein 30)
- Foxa2 (forkhead box A2)
- Ift172 (intraflagellar transport 172)

Pathway: Hedgehog signaling pathway
The Hedgehog signaling pathway (Hh) plays important roles in vertebrate embryogenesis, particularly in the differentiation of the neural tube, in vasculogenesis and in angiogenesis. Post-embryonically it is believed to play a homeostatic role in the maintenance of stem cells. Alteration of the pathway has been implicated in a number of human cancers.
Identifier: PW:0000122
Parent terms: is a signaling pathway pertinent to development; part of hematopoiesis pathway
Child terms with annotated genes: altered Hedgehog signaling pathway (7)
